Phenotype: lamina furrow
Species: Drosophila melanogaster
Database: FlyBase phenotype annotations (phenotypic class, or the anatomical structure affected)
Description: A region of the lamina anlage marked by a fold. Like the morphogenetic furrow in the developing eye, this fold progresses from posterior to anterior, reflecting posterior to anterior progression of differentiation.
Identifier: FBbt:00007423
Parent terms: is a epithelial furrow; part of lamina anlage

Genes whose perturbation gives this phenotype (1):
- Reph (Regulator of eph expression): Reph<k08617A> (cell autonomous, somatic clone) PMID:22615969
